MITF (melanocyte inducing transcription factor)
Homo sapiens, ChEA3 tissue library, fibroblast

Content: genes co-expressed with the factor in samples of this tissue

Co-expressed genes (300):
CH17-60O17.5, MLANA, TYR, PCSK5, PMEL, IGLV3-21, EQTN, MOB3B, IGLV2-5, MIA, DAZ1, IGLL5, HLA-DRB3, SH3TC1, GARIN3P1, IGKV3-15, IGHG1, IGHV3-73, OFD1P11Y, OS9, IFT74, HLA-DRA, DEFB127, RP11-294C11.2, IGKJ4,
IGHV4-39, RP11-55C6.1, IGKC, IGHG2, IGKV1D-39, IGLV3-9, IGHG3, SOX18, IGKV2-28, IGHV3-23, IGHV3-7, IGKJ2, IGLV2-14, IGLJ2, IGHV1-69, IGHV2-5, IGKV4-1, IGKJ1, IGKV1-9, IGHV3-53, IGKV3-20, IGHV1-24, IGHV3-49, IGKV1-27, IGHV3-11,
IGHV1OR15-2, IGKV2D-28, IGKV3D-15, AC233755.2, IGHV1-2, AC141272.1, IGHV1-18, EFNA1, IGLC2, IGHV3-20, IGHV1-58, IGKV3-11, IGHGP, IGLV1-40, RP11-275A14.1, IGHJ4, TSPAN31, LINGO2, HLA-DRB1, OR4A12P, XKRYP3, CITED1, CCL14, SELE, IGHG4,
CDH19, MMRN1, IGKV1-5, CDRT15P5, PLVAP, C2CD4B, IGHJ5, IGLV6-57, MTCO3P20, CH17-212P11.4, CAAP1, IGHV4-59, C9orf72, RPL38P1, RP11-726G1.1, OFD1P5Y, OR10J4, AGAP2, IGHV3-19, JUND, ROPN1B, ELOCP17, OFD1P13Y, RP11-498E11.2, CCL23,
IGKV1-39, TSFM, CYP27A1, AP000648.6, IGKV1-6, IGHV3-43, HES5, IGLV1-47, DEFB126, DNAJA4, ME2P1, SOX10, PLAA, CRTAC1, USP17L17, CDK4, USP17L16P, USP17L21, FDCSP, CCL21, VN1R76P, USP17L20, ST6GALNAC2, ACKR1, FOS,
IGLC3, EEF1AKMT3, SPP1, RP11-20D14.4, IGHA1, USP17L19, ZYG11AP1, IGHV3-30, S100B, CD74, IGLJ3, TFF3, DEFB116, ZNF736P12Y, CLMN, JUNB, TNFRSF14, RAMP2, IGHV3-33, GIMAP7, RP11-1396O13.13, RP11-416K24.1, RP11-48L13.1, IGHV2-70, RP11-325O24.5,
VN1R10P, SIRPD, PAX3, MBP, RP11-704M14.2, PLA2G2A, TRMT44, HSPA1A, USP17L14P, DAZ2, SELP, RIPK4, METTL1, ATP23, ZFP36, OR52S1P, IZUMO3, IGHV1-69-2, RP11-79J24.1, NFKBIA, AC009541.1, OR8K2P, OVOS2P, OR1A1, ONECUT1,
OR4D5, USP17L9P, RP11-548K12.13, OR11G1P, OR10K2, OFD1P10Y, PGBD4P2, COL24A1, OR4K14, NR4A1, B2M, NR4A2, MNDA, SPTSSA, BCRP9, PHACTR1, DCT, RP11-301G19.2, TRIM63, TRBV2, CYP27B1, ST8SIA6, MROH2B, HSPA6, IGKV5-2,
HES1, ROPN1, OR52B1P, OFD1P9Y, XXBAC-BPG13B8.11, NOTCH4, ARC, RP11-231I13.2, RP11-618I10.3, PLP1, APOD, USP17L10, BIRC7, TNFRSF4, RP11-313I2.10, IGHV3-48, BHLHE41, IGHA2, AVIL, STK32A, HNRNPDP2, DEFB131A, IGKV1-33, KRTAP13-2, MRPS36P3,
IGHV5-51, VN1R6P, IRF4, CDY5P, CDY9P, CDY22P, IGKV1-12, PRAME, TAPBP, CABLES1, OR9G1, MYLIP, RP11-432M8.15, SCGB1D5P, PIM3, CXCL14, ZSWIM5P3, IGHV1OR15-1, RP11-294C11.4, MTCO2P21, CTD-2309H9.4, OR13C2, IGHV4-55, GAPDHS, USP17L24,
USP17L25, USP17L26, USP17L2, PECAM1, BATF, PLEKHA5, TRIB1, KHDRBS3, PPP1R15A, FBXO15, BX072566.1, MFSD12, SAT1, TTC39A, TYRP1, GEM, MTND5P30, OR4A40P, TRAV1-1, TRAV8-7, CTA-326K9.1, PGCKA1, ACER1, MZB1, RAB38,
RP11-162I7.2, SNCA, USP17L13, RGS1, GPR137B, ABHD1, GNG7, RP11-536C10.2, HRK, DNAJB1, PRAMEF30P, CTDSP2, TMEM105, B4GALNT1, LYL1, RENBP, ARID5B, RP11-769N22.2, CFAP97D1, RP11-468N14.1, STOM, PRSS40A, RSPH10B, IGLV2-11, RP11-68D16.2
